# Bumetanide

Organism: Homo sapiens
Source: Harmonizome dataset HMDB Metabolites of Enzymes
Set type: metabolite
Association: protein-metabolite associations by manual literature curation
Measurement: association by literature curation

A member of the class of benzoic acids that is 4-phenoxybenzoic acid in which the hydrogens ortho to the phenoxy group are substituted by butylamino and sulfamoyl groups. Bumetanide is a diuretic, and is used for treatment of oedema associated with congestive heart failure, hepatic and renal disease. (Chemical Entities of Biological Interest Ontology, CHEBI_3213)

Genes (11):
- SLC22A7 (solute carrier family 22 member 7)
- SLC12A1 (solute carrier family 12 member 1)
- SLC10A1 (solute carrier family 10 member 1)
- SLCO1A2 (solute carrier organic anion transporter family member 1A2)
- SLC12A4 (solute carrier family 12 member 4)
- SLC12A2 (solute carrier family 12 member 2)
- CFTR (CF transmembrane conductance regulator)
- SLC12A5 (solute carrier family 12 member 5)
- SLC22A6 (solute carrier family 22 member 6)
- SLC22A11 (solute carrier family 22 member 11)
- PTGS2 (prostaglandin-endoperoxide synthase 2)

Link: http://www.hmdb.ca/metabolites/HMDB15024
